# rRNA processing

Organism: Schizosaccharomyces pombe
Source: Gene Ontology annotations
Aspect: biological process
Evidence codes: IBA biological aspect of ancestor; IC inferred by curator; IDA direct assay; IEA electronic annotation; IMP mutant phenotype; ISO sequence orthology; ISS sequence or structural similarity

Any process involved in the conversion of a primary ribosomal RNA (rRNA) transcript into one or more mature rRNA molecules.

Genes annotated directly (12):
- grn1 (GTPase Grn1): involved in, IMP PMID:16251348; IEA
- mis3 (rRNA-processing protein Mis3): involved in, IMP PMID:10947840; IEA
- crb3 (rixosome complex WD repeat subunit Crb3): involved in, IMP PMID:21385875; IBA
- pol5 (DNA-directed DNA polymerase Pol5): involved in, ISO PMID:31745560
- bud23 (S-adenosylmethionine-dependent methyltransferase): involved in, IBA; IEA
- rix1 (ribosome biogenesis protein Rix1): involved in, IMP PMID:21385875; IBA
- grc3 (polynucleotide kinase Grc3): involved in, IMP PMID:21385875; ISS
- shq1 (box H/ACA snoRNP assembly protein Shq1): involved in, IC
- ipi1 (rRNA processing protein Ipi1): involved in, IMP PMID:21385875; IBA
- pac1 (double-strand-specific ribonuclease Pac1): involved in, IMP PMID:10445882; IDA PMID:9326493; IEA; IBA
- naf1 (snoRNP assembly factor Naf1): involved in, IC
- las1 (rixosome complex/ Las1 complex endonuclease Las1): involved in, IMP PMID:21385875; IEA

Genes annotated directly: involved in, IBA (20):
- dbp2 (DEAD-box ATP-dependent RNA helicase DBP2)
- dbp3 (RNA-dependent ATPase DBP3)
- dbp8 (ATP-dependent RNA helicase Dbp8)
- ebp2 (rRNA processing protein Ebp2)
- enp1 (bystin family U3 and U14 snoRNA associated protein)
- hca4 (ATP-dependent RNA helicase Hca4)
- hrb1 (RNA-binding and mRNA export factor)
- imp3 (U3 snoRNP-associated protein Imp3)
- mrt4 (mRNA turnover and ribosome assembly protein Mrt4)
- pop4 (Rnase P/MRP subunit)
- rps27 (40S ribosomal protein eS27)
- rps7 (40S ribosomal protein eS7)
- rrp16 (rRNA processing protein Rrp16)
- rrp3 (ATP-dependent RNA helicase Rrp3)
- rrp7 (rRNA processing protein Rrp7)
- SPOM_SPBC215.06C (LYHRT family protein)
- trm401 (tRNA (cytosine-5-)-methyltransferase)
- trm402 (tRNA (cytosine-5-)-methyltransferase)
- utp22 (Nrap domain-containing protein)
- wdr74 (ribosome biogenesis protein wdr74)

Genes annotated directly: involved in, ISO (23):
pop6, ddx27, rpl3001, dbp7, mrd1, rpl3002, sqs1, noc4, ptr1, pno1, fal1, mtl1, SPOM_SPBC9B6.11C, rps2401, dbp9, noc3, rps2402, utp23, utp20, dbp6, spb4, fcf2, rnp24

Genes annotated directly: involved in, IEA (17):
- spb1 (rRNA methyltransferase Spb1)
- utp16 (U3 snoRNP-associated protein Utp16)
- tsr3 (SSU-rRNA maturation protein Tsr3)
- erb1 (WD repeat/BOP1NT protein)
- mpp10 (U3 snoRNP-associated protein Mpp1)
- utp25 (U3 associated protein Utp25)
- rpf2 (Brix domain-containing protein Rpf2)
- nob1 (ribosome biogenesis protein Nob1)
- fyv7 (rRNA processing protein Fyv7)
- efg1 (rRNA-processing protein)
- rrp15 (rRNA processing protein Rrp15)
- fib1 (fibrillarin)
- utp11 (U3 snoRNP-associated protein Utp11)
- rpf1 (Brix domain-containing protein Rpf1)
- SPOM_SPAC1B9.03C (ribosome biogenesis protein)
- cdh1 (SSU rRNA dimethylase)
- utp13 (U3 snoRNP-associated protein Utp13)

Genes annotated directly: involved in, ISS (4):
rex2 nop4 cgr1 prp43

Genes annotated directly: involved in, IEA; IBA (6):
esf1, imp4, pop23, utp14, utp15, utp21

Genes annotated directly: involved in, IEA; ISO (6):
brx1, nop52, pwp1, rex4, rrp5, utp18

Further genes annotated to more specific terms (119):
- bcd1 (snoRNA biogenesis protein)
- bfr2 (traub family ribosome biogenesis protein)
- bms1 (GTP-binding protein Bms1)
- bmt2 (rRNA (adenine) methyltransferase Bmt2)
- bmt5 (rRNA (uridine-N3-)-methyltransferase Bmt5)
- bud22 (BUD22 family ribosome small subunit biogenesis protein)
- cbf5 (pseudouridylate synthase Cbf5)
- csl4 (exosome subunit Csl4)
- cti1 (Cut3-interacting exosome subunit Cti1)
- dbp10 (ATP-dependent RNA helicase Dbp10)
- dhp1 (5'-3' exoribonuclease Dhp1)
- dhx37 (ATP-dependent RNA helicase Dhr1)
- din1 (RNA NAD-cap (NAD-forming) hydrolase/RNA pyrophosphohydrolase Din1)
- dip2 (U3 snoRNA associated protein Dip2)
- dis3 (3'-5' exoribonuclease subunit Dis3)
- enp2 (rRNA processing protein Enp2)
- eri1 (double-strand siRNA ribonuclease Eri1)
- esf2 (U3 snoRNP-associated protein Esf2)
- faf1 (rRNA processing protein Faf1)
- gar1 (H/ACA snoRNP pseudouridylase subunit Gar1)
- has1 (ATP-dependent RNA helicase Has1)
- hit1 (HIT zinc finger domain-containing protein)
- kri1 (krr family protein)
- lcp5 (U3 snoRNP-associated protein Lcp5)
- lsm6 (U6 snRNP-associated protein Lsm6)
- mak16 (nuclear HMG-like acidic protein Mak16)
- mpp6 (nuclear exosome-associated RNA binding protein Mpp6)
- mra1 (18S rRNA pseudouridine methyltransferase Mra1)
- mrh5 (RNA helicase)
- mrm1 (ribose methyltransferase)
- mrm2 (2' O-ribose methyltransferase Mrm2)
- mrm202 (2' O-ribose methyltransferase Mrm2-like protein)
- mtr3 (exosome complex component mtr3)
- mtr4 (TRAMP complex ATP-dependent RNA helicase subunit Mtr4)
- nan1 (U3 snoRNP-associated protein Nan1)
- nat10 (rRNA/tRNA cytidine N-acetyltransferase)
- nhp2 (box H/ACA snoRNP complex subunit Nhp2)
- nop10 (snoRNP complex protein)
- nop12 (RNA-binding protein Nop12)
- nop14 (U3 snoRNP protein Nop14)
- nop2 (RNA methyltransferase Nop2)
- nop56 (U3 snoRNP protein Nop56)
- nop58 (U3 snoRNP protein Nop58)
- nop9 (RNA-binding protein Nop9)
- nsa2 (ribosome biogenesis protein nsa2)
- pop100 (Rnase P/MRP subunit)
- pop5 (Rnase P/MRP subunit Pop5)
- pop7 (Rnase P/MRP subunit Pop7)
- pop8 (RNase P and RNase MRP subunit Pop8)
- ppp1 (pescadillo-family ribosome biogenesis protein)
- pus7 (pseudouridine synthase)
- pus9 (tRNA pseudouridylate synthase)
- pwp2 (U3 snoRNP-associated protein Utp1)
- rcl1 (rRNA processing protein)
- rcm1 (rRNA methyltransferase)
- rex1 (3'-5'- exoribonuclease Rex1)
- rex3 (exonuclease Rex3)
- rio1 (RIO family protein kinase)
- rio2 (RIO family protein kinase)
- rlp7 (ribosome biogenesis protein rlp7)
- rmp1 (ribonuclease MRP complex subunit)
- rok1 (ATP-dependent RNA helicase Rok1)
- rpl35 (60S ribosomal protein L35)
- rpl3702 (60S ribosomal protein eL37)
- rpl3703 (60S ribosomal protein eL37)
- rpl701 (RNase MRP subunit, ribosomal protein L7-like Rpl701)
- rpl8 (60S ribosomal protein eL8)
- rpp1 (RNA-binding RNA processing protein Rpp1)
- rpp21 (RNase MRP subunit)
- rpp40 (Rnase P subunit)
- rps13 (40S ribosomal protein uS15)
- rps1601 (40S ribosomal protein uS9)
- rps1602 (40S ribosomal protein uS9)
- rps1901 (40S ribosomal protein eS19)
- rps1902 (40S ribosomal protein eS19)
- rps21 (40S ribosomal protein S21)
- rps2801 (40S ribosomal protein eS28)
- rps2802 (40S ribosomal protein eS28)
- rrp12 (ribosome biogenesis protein Rrp12)
- rrp17 (rRNA exonuclease Rrp17)
- rrp36 (rRNA processing protein Rrp36)
- rrp4 (exosome subunit Rrp4)
- rrp40 (exosome subunit Rrp40)
- rrp41 (exosome 3'-5' phosphorolytic exoribonuclease Rrp41)
- rrp42 (exosome subunit Rrp42)
- rrp43 (exosome subunit Rrp43)
- rrp45 (exosome subunit Rrp45)
- rrp46 (exosome subunit Rrp46)
- rrp6 (exosome 3'-5' exoribonuclease subunit Rrp6)
- rrp8 (rRNA methyltransferase Rrp8)
- rrp9 (U3 snoRNP-associated protein Rrp9)
- rrs1 (ribosome biogenesis protein Rrs1)
- skb15 (p21-activated protein kinase inhibitor Skb15)
- slx9 (ribosome biogenesis protein)
- snu13 (U3 snoRNP-associated protein Snu13)
- snu66 (U4/U5/U6 small nuclear ribonucleoprotein complex subunit Snu66)
- sof1 (U3 snoRNP-associated protein Sof1)
- SPOM_SPAC630.06C (uncharacterized protein)
- SPOM_SPAC8F11.04 (U3 snoRNP-associated Cic1/Utp30 family protein)
- SPOM_SPBC1105.01 (rRNA-processing Rrp12-like protein)
- SPOM_SPBC4.02C (rRNA methyltransferase)
- tif310 (translation initiation factor eIF3j (p35))
- tif6 (translation initiation factor-like ribosome biogenesis protein)
- trm112 (methyltransferase complex regulatory subunit Trm112)
- tsr1 (ribosome biogenesis protein Tsr1)
- tsr2 (rRNA processing protein Tsr2)
- tsr401 (20S rRNA accumulation protein 4)
- tsr402 (SSU-rRNA maturation Tsr4 family protein)
- urb1 (ribosome biogenesis protein Urb1)
- utp10 (U3 snoRNP-associated protein Utp10)
- utp24 (rRNA endonuclease Utp24)
- utp3 (U3 snoRNP-associated protein Utp3)
- utp4 (U3 snoRNP protein Utp4)
- utp5 (U3 snoRNP-associated protein Utp5)
- utp502 (ribonucleoprotein complex protein Utp502)
- utp6 (U3 snoRNP-associated protein Utp6)
- utp7 (U3 snoRNP-associated protein Utp7)
- utp8 (protein Utp8)
- ytm1 (ribosome biogenesis protein Ytm1)

Identifier: GO:0006364
Parent terms: is a RNA processing; is a rRNA metabolic process; part of ribosome biogenesis
Child terms with annotated genes: rRNA modification (25); maturation of 5.8S rRNA (54); maturation of LSU-rRNA (32); endonucleolytic cleavage of tricistronic rRNA transcript (SSU-rRNA, 5.8S rRNA, LSU-rRNA) (34); maturation of 5S rRNA (1); rRNA 5'-end processing (7); maturation of SSU-rRNA (82); rRNA 3'-end processing (16)
